# tRNA wobble position uridine thiolation

Organism: Homo sapiens
Source: Gene Ontology annotations
Aspect: biological process
Evidence codes: IBA biological aspect of ancestor; IDA direct assay; IEA electronic annotation

The process in which a uridine residue at position 34 in the anticodon of a tRNA is post-transcriptionally thiolated at the C2 position. This process involves transfer of a sulfur from L-cysteine to position C2 by several steps.

Genes annotated directly (5):
- URM1 (ubiquitin related modifier 1): involved in, IDA PMID:22453920
- CTU2 (cytosolic thiouridylase subunit 2): involved in, IBA
- CTU1 (cytosolic thiouridylase subunit 1): involved in, IBA
- MPST (mercaptopyruvate sulfurtransferase): involved in, IBA
- MOCS3 (molybdenum cofactor synthesis 3): involved in, IDA PMID:22453920; IEA; IBA

Further genes annotated to more specific terms (1):
TRMU

Identifier: GO:0002143
Synonyms: tRNA wobble uridine thiolation; wobble position s2U biosynthesis
Parent terms: is a tRNA wobble uridine modification; is a tRNA thio-modification
Child terms with annotated genes: mitochondrial tRNA wobble position uridine thiolation (1)
